poly(ADP-ribose) glycohydrolase activity
Arabidopsis thaliana, Gene Ontology annotations

Catalysis of the hydrolysis of poly(ADP-ribose) at glycosidic (1''-2') linkage of ribose-ribose bond to produce free ADP-ribose.

Identifier: GO:0004649
Parent terms: is a hydrolase activity, hydrolyzing O-glycosyl compounds
Aspect: molecular function
Evidence codes: IBA biological aspect of ancestor; IDA direct assay; IEA electronic annotation; IMP mutant phenotype

Genes annotated directly (2):
- PARG2 (poly(ADP-ribose) glycohydrolase 2): enables, IEA; IBA
- TEJ (Poly (ADP-ribose) glycohydrolase (PARG)): enables, IMP PMID:12110167; IDA PMID:26516022; IEA; IBA
